microRNA: gga-miR-7465-5p
Species: Gallus gallus
Database: miRDB v6.0
Method: targets predicted by MirTarget, scored from 50 to 100; a score above 80 is most likely real

Predicted targets, score 80 to 90 (32):
THUMPD2, ZMAT5, IL1RAPL1, TTPA, DCX, FGF7, CHD1W, NOD1, BACE2, FAM117B, GNPTAB, WASL, FBXW2, SPAM1, ZRSR2, TBC1D23, KIF20A, MAP1B, LATS1, LZTS3, CAPN7, CGAS, COL6A2, PDPN, GLS2,
BOD1L1, LMNAL, EPHA3, MLXIP, TXLNB, GPC5, MTAP

Predicted targets, score 90 to 100 (11):
- AACS (acetoacetyl-CoA synthetase)
- ADCY9 (adenylate cyclase 9)
- DLG1 (discs large MAGUK scaffold protein 1)
- GDA (guanine deaminase)
- GLP2R (glucagon-like peptide 2 receptor)
- KCNQ3 (potassium voltage-gated channel subfamily Q member 3)
- LDB2 (LIM domain binding 2)
- NKAIN3 (Na+/K+ transporting ATPase interacting 3)
- SESN3 (sestrin 3)
- SLC35F3 (solute carrier family 35 member F3)
- TROVE2 (TROVE domain family member 2)

Transcript models since retired from RefSeq, score 80 or more (22):
XM_015279385, XM_015285732, XM_015300463, XM_004943321, XM_015291611, XM_015274645, XM_015273531, XM_015291612, XM_015281430, XM_004943320, XM_015283922, XM_015284009, XM_015285733, XM_015293355, XM_015279379, XM_015300462, XM_015273506, XM_015291610, XM_414379, XM_015277954, XM_015291613, XM_004943322
